Gene list: ENDOCRINE GLAND
Species: Homo sapiens
Database: Enrichr library TISSUES Experimental 2025
Set type: genes or proteins expressed in a tissue or cell type
Resource: https://tissues.jensenlab.org/Search

Genes (1418):
AADACL2 AARS1 AASS ABAT ABCA10 ABCA8 ABCF3 ABCG8 ABHD16A ABI2 ABLIM3 ACAA1 ACADVL ACBD5 ACE2 ACO2 ACOT9 ACOX2 ACRBP ACSL1 ACSL3 ACSM3 ACSM5 ACSS1 ACSS3
ACTR2 ADAMTS14 ADAMTS20 ADD3 ADGRF4 ADH1B ADH6 ADNP2 AFF1 AGGF1 AGL AHCY AHSA1 AICDA AIFM1 AK3 AKAP11 AKAP12 AKIRIN2 ALCAM ALDH1A2 ALDH1L1 ALDH2 ALDH4A1 ALDH6A1
ALDH9A1 ALDOB ALKBH5 ALMS1 ALYREF AMY1A AMY1B AMY1C AMZ1 ANK2 ANO6 ANO9 ANP32B ANPEP ANTXR1 ANXA1 ANXA4 ANXA5 ANXA7 AOX1 AP1G1 AP2A1 AP3D1 APEX1 APMAP
APOA5 APOE APOH APOL5 APOLD1 APPL2 ARCN1 ARGFX ARGLU1 ARHGAP40 ARHGAP5 ARID1B ARID2 ARL15 ARL6IP1 ARL8B ARMCX6 ARPC1A ARRDC4 ASAH1 ASB10 ASB11 ASB12 ASCL4 ASGR1
ASL ASMT ASTL ATAD2 ATF5 ATIC ATL3 ATP1B1 ATP23 ATP2A3 ATP5F1A ATP5ME ATP5PB ATP5PD ATP5PO ATP6V0A1 ATP6V0E1 ATP6V0E2 ATP6V1A ATP6V1B2 ATXN10 AVPR1B AVPR2 AZIN1 BASP1
BCAS2 BCLAF1 BEST2 BEX3 BHLHA9 BHMT BHMT2 BIRC7 BLCAP BLVRB BOD1 BPIFB6 BRD2 BRS3 BTAF1 BTG1 BTLA BUB1 C1QL2 C1QL3 C1S C2CD2 C4A C4B CA2
CAB39 CABYR CACNA1F CALCR CALHM3 CALR CANX CAPNS1 CAPRIN1 CAPZB CARMIL1 CASP5 CAVIN1 CBLIF CCAR1 CCDC112 CCDC124 CCDC42 CCDC6 CCIN CCL16 CCL20 CCL25 CCR6 CCR9
CCT3 CCT4 CCT5 CCT7 CCT8 CD164 CD1C CD247 CD300LD CD5 CD52 CD6 CDC42BPB CDC42SE1 CDC73 CEACAM18 CEBPB CEP250 CEP43 CEP70 CES1 CFAP298 CFAP299 CFAP70 CFHR1
CFL2 CGNL1 CHD4 CHMP2A CHST15 CIB3 CIBAR1 CIRBP CLASP2 CLEC17A CLEC3A CLEC4D CLIC1 CLOCK CLPTM1 CLTC CNDP2 CNN1 CNOT10 CNPY1 CNPY3 COL4A2 COMT COPA COPB2
COPRS COPS4 CORO1C COX4I1 COX6B2 CPB1 CPE CPNE3 CPSF7 CPT1B CRAT CREBL2 CREBRF CREG2 CRHR2 CROCC2 CRYBG3 CS CSRNP2 CST9 CSTF2T CTLA4 CTNNAL1 CTSA CTSD
CTSW CUL3 CUZD1 CYB5A CYB5D1 CYB5R2 CYB5R3 CYFIP1 CYFIP2 CYP11A1 CYP11B1 CYP11B2 CYP17A1 CYP27C1 CYP2C8 CYP2C9 CYP3A4 CYP51A1 CYP8B1 DAOA DAPL1 DAPP1 DAZAP2 DBI DBN1
DBNL DCAF1 DCSTAMP DCTN1 DCTN2 DCXR DDAH1 DDB1 DDIT4 DDOST DDX17 DDX20 DDX24 DDX27 DDX39B DDX3X DDX4 DDX42 DDX46 DEFB116 DEFB126 DEFB130B DEK DENND1C DES
DGCR8 DHCR24 DHCR7 DHRS7 DHX15 DHX16 DHX8 DHX9 DMBX1 DNAJA1 DNAJB1 DNAJB11 DNASE1L3 DNER DNMT1 DOC2A DOC2B DPM1 DPPA3 DPYSL2 DPYSL3 DQX1 DRD4 DSTN DTNB
DTX3L DUSP2 DYNC1H1 DYNC1LI2 DYNC2H1 DYNLL2 ECE1 ECH1 ECHS1 EDF1 EEF2 EFHD1 EFHD2 EGR1 EIF2S3 EIF2S3B EIF3A EIF3B EIF3CL EIF3E EIF3F EIF3G EIF3L EIF3M EIF4A2
EIF4A3 EIF4EBP3 EIF4G1 EIF4H EIF5 ELAVL1 EMC1 ENO1 ENPEP ENPP1 EPB41 EPGN EPM2AIP1 EPS15 ERFE ERLIN1 ERMP1 ERP29 ERP44 ESD ESYT1 ETFDH ETS1 ETV1 EVPLL
EXT1 FABP1 FAH FAHD1 FAM120AOS FAM181A FAM187B FAM53C FAM8A1 FAXDC2 FBXL5 FBXO34 FCER2 FCRL3 FDFT1 FERMT3 FFAR3 FFAR4 FGD4 FGF17 FGF18 FGF3 FGF5 FGL2 FHL2
FHL5 FKBP2 FKBP3 FLOT1 FMO3 FNBP1 FOS FOXB1 FOXE1 FOXK1 FSCN2 FSD2 FTL FTO FUS FXYD1 FXYD4 G0S2 G6PC2 GABRA2 GABRA3 GABRA5 GABRB1 GADD45A GALM
GANAB GARS1 GATM GCC2 GDF6 GDI2 GFI1B GFM1 GGT6 GJA1 GJD4 GK2 GLDC GLG1 GLO1 GLRX3 GLYATL3 GLYR1 GMFB GMFG GNA13 GNAI2 GNAQ GNL1 GNMT
GNRH2 GOLGA2 GOLGA6L2 GOT2 GPAM GPBP1 GPR139 GPR152 GPR160 GPR171 GPR21 GPR31 GPR37L1 GPR45 GPX4 GRAP GRAPL GRIN2B GSG1 GSR GSTA1 GSTA2 GSTA4 GSTA5 GSTO1
GTF2H5 GTF2I GTF2IRD2B GTF3A GTF3C1 GYG1 GZMM H1-0 H1-1 H1-6 H2AC12 H2AP H3-5 HADHA HAGH HARS1 HBA2 HBG1 HBZ HCLS1 HDAC2 HDAC9 HDGF HDGFL2 HDLBP
HEMGN HERPUD2 HES3 HINT1 HLA-B HLTF HMGB1 HMGCS2 HMOX1 HMX2 HNRNPA1L2 HNRNPA2B1 HNRNPA3 HNRNPAB HNRNPCL1 HNRNPD HNRNPF HNRNPH2 HNRNPH3 HNRNPK HNRNPL HNRNPLL HNRNPM HNRNPU HOXA10
HOXA13 HOXA2 HOXB13 HPD HPDL HS3ST5 HSD11B1 HSD17B10 HSD17B11 HSD17B6 HSP90AA1 HSP90AB1 HSP90B1 HSPA1A HSPA1B HSPA1L HSPA5 HSPA8 HSPA9 HSPB9 HSPD1 HTATSF1 HTN1 HTN3 HTR1B
HTRA3 HYAL3 HYOU1 ID1 IDH1 IDH2 IDI1 IER2 IER3 IFI16 IFNB1 IFNL3 IFT122 IGSF10 IL17F IL1RAPL1 IL25 IL2RA IL36A ILF2 ILF3 IMPA1 IMPDH2 INSC INSRR
IPO11 IQGAP1 ITGAV ITGB1 ITIH2 ITIH3 ITPR2 JAZF1 JHY JKAMP JMJD8 KANK2 KANSL3 KARS1 KCNA10 KCNJ1 KCNJ14 KCNK17 KCNV1 KCTD12 KCTD20 KDM1A KERA KHDC1 KHDC3L
KHDRBS1 KHSRP KIAA1210 KIAA2012 KIF5C KIFAP3 KLC4 KLF10 KLF2 KLF6 KLHL33 KLK10 KLK12 KLK4 KNL1 KPNA2 KPNA5 KPNB1 KRT12 KRT18 KRT2 KRT24 KRT26 KRT27 KRT28
KRT3 KRT33B KRT35 KRT36 KRT37 KRT38 KRT71 KRT77 KRT78 KRT83 KRT84 KRT85 KRTAP21-3 KRTAP22-2 KRTAP23-1 KRTAP24-1 KRTAP25-1 KTN1 LACTB2 LANCL1 LANCL2 LAP3 LAPTM4B LAPTM5 LARP1
LASP1 LBX1 LCE3D LCE3E LCE4A LCE5A LCTL LDHAL6B LENEP LEUTX LHFPL3 LHFPL5 LHFPL7 LHX3 LHX5 LIFR LIMD2 LKAAEAR1 LMAN1 LMAN1L LMAN2 LMNA LMO2 LMOD1 LOC100288966
LOC112694756 LPO LRIT2 LRPAP1 LRPPRC LRRC19 LRRC26 LRRC38 LRRC47 LRRC53 LRRC59 LRRTM4 LSAMP LSM14B LTA4H LYAR LYG2 MACF1 MACROH2A1 MAGED1 MAGEH1 MANF MAP4 MARCHF10 MARCHF8
MARCKS MARK2 MARS1 MAT1A MB MBD3L3 MBD3L4 MBD3L5 MBTD1 MC5R MCCC1 MCCC2 MCCD1 MCIDAS MDC1 MDH1B MDH2 MDM2 MED13 MFSD6 MGAT4D MIER3 MINAR2 MIOS MKKS
MLIP MMP12 MMP26 MOK MORC3 MORN2 MOXD1 MPRIP MRC1 MRGPRD MRGPRE MRGPRG MRPL46 MRPS22 MS4A10 MS4A14 MS4A18 MS4A6E MSGN1 MSI2 MSL1 MTA2 MTCH1 MTMR10 MUSTN1
MX1 MYBPC3 MYF5 MYH11 MYH13 MYOD1 NAA80 NAE1 NAGA NAGK NAP1L1 NAPRT NARS1 NCAM2 NCOA5 NDRG1 NDUFA10 NDUFA5 NDUFA9 NDUFAF4 NDUFB10 NDUFS1 NDUFV2 NELFA NELFCD
NELFE NFE2L1 NFE2L2 NFIX NFS1 NFXL1 NIPSNAP1 NISCH NKAIN2 NKTR NKX2-1 NLRP9 NME2 NNMT NODAL NONO NOP58 NOTO NOXO1 NPEPPS NPIPA5 NPIPA8 NPIPA9 NPM1 NPS
NPSR1 NPVF NPY2R NRCAM NREP NRG3 NRP2 NSD1 NSG1 NTMT1 NTMT2 NTRK2 NUB1 NUCB1 NUCB2 NUCKS1 NUDC NUP155 NUP188 NUP214 NUP58 NUP98 OAT OAZ1 OAZ3
OCIAD1 OCRL OGDHL OLA1 OLFM4 OLIG1 OPTC OR10A7 OR10G3 OR10Q1 OR10S1 OR10Z1 OR11H1 OR13C3 OR1K1 OR1Q1 OR1S1 OR1S2 OR2K2 OR2M4 OR4C3 OR4C5 OR4D5 OR4F3 OR4K1
OR4K17 OR4X2 OR51B2 OR51F2 OR51G1 OR51M1 OR52I2 OR56B1 OR56B4 OR6B1 OR6C6 OR6K3 OR6N2 OR7C2 OR8K1 OR8S1 OR8U3 OTOG OTOP1 OTOR OTOS P2RY10 P2RY4 P4HB PABPC1
PABPC3 PABPC4 PABPN1L PAFAH1B1 PAH PAPOLA PAPOLB PAPSS2 PARK7 PATE2 PATL2 PAX4 PBK PBLD PCARE PCBP1 PCBP2 PCCA PCDH18 PCM1 PCMTD2 PCNX1 PCSK4 PCSK7 PCYT2
PDCD1 PDCD6IP PDCD7 PDE6H PDS5B PDXP PEAK3 PEBP1 PECR PFKM PFKP PFN1 PGM1 PGRMC1 PHB1 PHF13 PHYH PIK3R4 PIPOX PIWIL2 PKDCC PKM PKP1 PLAAT5 PLGLB1
PLGLB2 PLIN2 PLRG1 PLS3 PLSCR5 PLXNB2 PMCH PNLIP PNLIPRP1 PNN PNOC PNPLA8 PNPO PNRC1 PNRC2 POGZ POLR2B PON1 PON2 PON3 POTEB POU2AF1 POU3F4 PPA1 PPA2
PPEF2 PPFIBP2 PPIB PPIF PPP1R15A PPP1R15B PPP2CA PPP2R1A PPP3CB PPP4R1 PPP6C PPP6R1 PPT1 PRAME PRDM12 PRDX1 PRDX2 PREB PRKAA1 PRKAR1A PRKAR2B PRL PRLH PROKR1 PROX2
PROZ PRPF40A PRR13 PRR23B PRR23C PRR32 PRRC2A PRRC2B PRSS16 PRSS53 PSMA3 PSMA4 PSMA5 PSMA6 PSMB1 PSMB3 PSMB7 PSMC1 PSMC2 PSMC3 PSMC5 PSMD2 PSMD4 PSME1 PSME2
PSME3 PSPC1 PTBP1 PTCHD4 PTGDR2 PTGES3 PTGFRN PTH2R PURA PVRIG PYGL QARS1 QDPR QKI QPRT QRFP QRFPR RAB10 RAB11A RAB18 RAB8A RABGAP1 RAD21 RALGAPA2 RALGPS2
RAN RAP1B RAPGEF5 RASSF8 RBBP7 RBM14-RBM4 RBM22 RBM25 RBM39 RBM44 RBM46 RBM4B RBM5 RBMX RCVRN REEP5 RESP18 RETNLB RETSAT RFPL4A RFPL4AL1 RFTN1 RGPD5 RGS2 RIC1
RIC8A RLN3 RNASE4 RNASEK RND1 RNF130 RNF148 RNF168 RNF17 RNF19A RNF20 RNF213 RNF214 RNF222 RNPEP RPL10A RPL11 RPL13A RPL14 RPL18 RPL19 RPL23A RPL26 RPL27 RPL32
RPL35A RPL5 RPL6 RPL7 RPL9 RPLP0 RPN1 RPN2 RPS12 RPS13 RPS14 RPS15A RPS16 RPS17 RPS18 RPS19 RPS3A RPS4X RPS5 RPS7 RPS9 RPSA RRAGA RRBP1 RSF1
RSRC2 RTCB RTL4 RTN4 RTP2 RTRAF S100A13 S100Z SAMD15 SAMD7 SAMD8 SAMHD1 SARNP SARS1 SCAP SCARB1 SCG2 SCN7A SCRG1 SCTR SCYL1 SDF4 SEC11A SEC16A SEC24C
SEC31A SEC61A2 SEC63 SEL1L SELENBP1 SELENOO SEM1 SEMG1 SEPTIN14 SEPTIN7 SEPTIN8 SEPTIN9 SERBP1 SERPINB6 SESTD1 SETD3 SF3A1 SF3A2 SF3B1 SF3B2 SFXN1 SFXN3 SGO2 SH3BP1 SHCBP1L
SHMT2 SHTN1 SIN3A SKOR1 SKP1 SLC15A5 SLC17A4 SLC22A13 SLC22A24 SLC25A24 SLC25A27 SLC26A7 SLC27A5 SLC30A2 SLC35G5 SLC39A12 SLC3A2 SLC4A9 SLC52A1 SLC6A14 SLC7A10 SLMAP SLURP1 SMARCD2 SMARCE1
SMCHD1 SMCO3 SMIM10 SMIM14 SMIM20 SMIM34 SMOC1 SMPX SNAPC3 SNRNP200 SOD1 SON SORBS2 SORD SORT1 SOX5 SPAG11A SPARC SPARCL1 SPDL1 SPDYC SPDYE3 SPECC1L SPESP1 SPINK6
SPSB1 SPTBN1 SPTBN2 SPTSSA SQOR SQSTM1 SRI SRP72 SRPK1 SRPRA SRPRB SRRM1 SRRM2 SRRT SRSF1 SRSF4 SRSF6 SRSF9 SSBP1 SSRP1 SSX2IP ST13 ST3GAL6 ST6GAL1 ST6GALNAC6
STAT1 STAT6 STAU1 STK31 STMN1 STMN2 STRIP1 STRN3 STX12 STXBP1 SUB1 SUCLG1 SUGP2 SULT1A4 SUN2 SUPT16H SYAP1 SYCP2 SYNM SYNPO2 TAAR1 TAAR5 TACR3 TAF15 TAGLN
TAL2 TALDO1 TANC2 TAS2R42 TBC1D9B TBCA TBCB TBCEL TBX10 TBX22 TCEA1 TCEAL4 TCEAL9 TCF25 TDRD6 TDRKH TECR TEKT2 TEN1 TENM4 TENT5A TEX14 TFG TG TGM4
TGM5 TGOLN2 TH THRAP3 THYN1 TIGIT TIPRL TKT TKTL1 TLX3 TM4SF4 TM9SF2 TM9SF3 TMBIM4 TMC3 TMEM114 TMEM116 TMEM14B TMEM150C TMEM167A TMEM244 TMEM248 TMEM39A TMEM52B TMIGD1
TMPRSS11B TMT1A TNFRSF13C TNFRSF1A TNFSF18 TNFSF8 TNPO1 TNXB TP53TG3F TPH2 TPI1 TPM2 TPO TRA2B TRAP1 TRAPPC5 TRAPPC8 TREML4 TRIB1 TRIM24 TRIO TRIP12 TRIR TROAP TRPM7
TRPV5 TSACC TSG101 TSHZ1 TTC12 TTC21A TTLL12 TTYH2 TUFM TXK TXNDC5 TXNL4A UBA2 UBA7 UBE4A UBFD1 UBXN4 UCHL1 UCHL5 UCN UGGT1 UGP2 UMAD1 UQCRC1 UQCRFS1
URAD USO1 USP11 USP21 USP44 USP47 USP7 USP9X UTRN VAPA VCL VCP VDAC2 VIM VPS26A VPS29 VPS35 VPS51 VSTM4 WARS1 WASF2 WASHC4 WASHC5 WBP1L WDR35
WDR47 WDR5 WDR82 WDR90 WEE2 WNT5B WNT7A WSB2 WTIP XBP1 XKRX XRCC6 YBX1 YBX2 YBX3 YPEL3 YTHDC1 YTHDF2 YWHAZ ZACN ZBED5 ZC3H18 ZDHHC16 ZDHHC22 ZDHHC9
ZFR ZMAT4 ZMYM5 ZNF140 ZNF165 ZNF226 ZNF280A ZNF285 ZNF436 ZNF473 ZNF487 ZNF497 ZNF559 ZNF638 ZNF837 ZRANB2 ZSWIM7 ZYX
